GO term: lysophosphatidylcholine flippase activity
Species: Rattus norvegicus
Database: Gene Ontology annotations
Description: Catalysis of the movement of lysophosphatidylcholine from the exoplasmic to the cytosolic leaflet of a membrane, using energy from the hydrolysis of ATP.
Identifier: GO:0140348
Synonyms: lysophosphatidylcholine flippase activity (exoplasmic to cytosolic leaflet)
Parent terms: is a glycerophospholipid flippase activity
Aspect: molecular function
Evidence codes: IEA electronic annotation; ISO sequence orthology

Genes annotated directly (1):
- Mfsd2a (MFSD2 lysolipid transporter A, lysophospholipid): enables, IEA; ISO
